Gene list: Breast Carcinoma (part 2 of 2)
Species: Homo sapiens
Database: Harmonizome dataset DisGeNET Gene-Disease Associations
Description: Tumors or cancer of the human BREAST.. A carcinoma arising from the breast, most commonly the terminal ductal-lobular unit. It is the most common malignant tumor in females. Risk factors include country of birth, family history, menstrual and reproductive history, fibrocystic disease and epithelial hyperplasia, exogenous estrogens, contraceptive agents, and ionizing radiation. The vast majority of breast carcinomas are adenocarcinomas (ductal or lobular). Breast carcinoma spreads by direct invasion, by the lymphatic route, and by the blood vessel route. The most common site of lymph node involvement is the axilla.|A carcinoma arising from the breast, most commonly the terminal ductal-lobular unit. It is the most common malignant tumor in females. Risk factors include country of birth, family history, menstrual and reproductive history, fibrocystic disease and epithelial hyperplasia, exogenous estrogens, contraceptive agents, and ionizing radiation. The vast majority of breast carcinomas are adenocarcinomas (ductal or lobular). Breast carcinoma spreads by direct invasion, by the lymphatic route, and by the blood vessel route. The most common site of lymph node involvement is the axilla.|A carcinoma that derives_from breast tissue.|Cancer of the human MAMMARY GLAND.|Tumor or cancer of the human MAMMARY GLAND.|A carcinoma that originates from breast tissue. (Experimental Factor Ontology, EFO_0000305)
Link: https://www.disgenet.org/browser/0/1/0/C0678222
Set type: disease
Association: gene-disease associations curated from genetic association studies
Measurement: genetic association by data aggregation from genome-wide association and other genetic association studies

Genes, continued:
MAGEH1, MAGI2, MAGI3, MAGT1, MAK16, MAL, MAL2, MALT1, MAML1, MAN1A1, MAN2C1, MANEA, MAOA, MAP1LC3B, MAP1LC3C, MAP1S, MAP2, MAP2K1, MAP2K3, MAP2K4, MAP2K5, MAP2K7, MAP3K1, MAP3K10, MAP3K11,
MAP3K12, MAP3K13, MAP3K14, MAP3K2, MAP3K20, MAP3K21, MAP3K3, MAP3K4, MAP3K5, MAP3K7, MAP3K7CL, MAP3K8, MAP3K9, MAP4, MAP4K1, MAP4K4, MAPK1, MAPK10, MAPK11, MAPK12, MAPK13, MAPK14, MAPK15, MAPK3, MAPK6,
MAPK7, MAPK8, MAPK9, MAPKAP1, MAPRE1, MAPT, MARCHF5, MARCHF8, MARCKS, MARCKSL1, MARK2, MARK4, MARVELD1, MAS1, MAST1, MAST2, MASTL, MAT1A, MAT2A, MATK, MATN1, MAVS, MAX, MAZ, MB,
MBD1, MBD2, MBD4, MBL2, MBNL2, MBOAT4, MBTPS1, MC1R, MC3R, MC4R, MCAM, MCAT, MCC, MCCC2, MCF2L, MCF2L2, MCL1, MCM10, MCM2, MCM3AP, MCM5, MCM6, MCM7, MCM8, MCPH1,
MCTS1, MCU, MDC1, MDK, MDM2, MDM4, ME3, MECOM, MECP2, MED1, MED12, MED13, MED18, MED19, MED23, MED25, MED28, MED30, MED7, MEF2A, MEF2B, MEFV, MEGF9, MEIS1, MELK,
MEMO1, MEN1, MEOX1, MEPE, MERTK, MEST, MET, METTL13, METTL3, METTL6, MFAP1, MFAP4, MFAP5, MFGE8, MFN2, MGA, MGAM, MGAT1, MGAT3, MGAT5, MGLL, MGMT, MGP, MGRN1, MIA,
MIB1, MIB2, MICA, MICAL1, MICAL2, MICAL3, MICB, MICU1, MIEN1, MIER1, MIER3, MIF, MIIP, MINAR1, MINDY4, MIP, MKI67, MKNK1, MKNK2, MLANA, MLC1, MLF2, MLH1, MLH3, MLIP,
MLKL, MLLT10, MLLT11, MLN, MLXIP, MLXIPL, MMD, MME, MMEL1, MMP1, MMP10, MMP11, MMP12, MMP13, MMP14, MMP15, MMP17, MMP2, MMP21, MMP23B, MMP25, MMP26, MMP3, MMP7, MMP8,
MMP9, MMRN1, MMS22L, MN1, MNAT1, MNT, MNX1, MOK, MORC2, MORC4, MORF4L1, MOS, MOSPD2, MPC1, MPEG1, MPG, MPHOSPH10, MPO, MPP4, MPRIP, MPST, MPZ, MPZL2, MR1, MRC1,
MRE11, MRGPRX1, MRGPRX3, MRGPRX4, MRPL13, MRPL19, MRPL28, MRPL36, MRPL40, MRPL41, MRPL58, MRPL9, MRPS18A, MRPS18C, MRPS22, MRPS23, MRPS28, MRPS30, MRPS7, MRTFA, MS4A1, MSC, MSH2, MSH3, MSH4,
MSH6, MSI1, MSI2, MSLN, MSMB, MSN, MSR1, MSRA, MSRB3, MST1, MST1R, MSTN, MSTO1, MSX1, MSX2, MT-ATP6, MT-ATP8, MT-CO1, MT-CO2, MT-CO3, MT-ND2, MT-ND3, MT-ND4, MT-ND5, MT1A,
MT1B, MT1E, MT1F, MT1G, MT1H, MT1M, MT1X, MT2A, MT3, MTA1, MTA2, MTA3, MTAP, MTBP, MTDH, MTFR2, MTHFD1, MTHFD2, MTHFR, MTM1, MTMR11, MTMR3, MTNR1A, MTNR1B, MTO1,
MTOR, MTPN, MTR, MTRR, MTSS1, MTTP, MTUS1, MTX1, MUC1, MUC15, MUC16, MUC17, MUC19, MUC2, MUC3A, MUC3B, MUC4, MUC5AC, MUC5B, MUC6, MUCL1, MUL1, MUS81, MUSTN1, MUTYH,
MVD, MVP, MXD1, MXI1, MYB, MYBBP1A, MYBL2, MYC, MYCBPAP, MYCL, MYCN, MYD88, MYDGF, MYEOV, MYG1, MYH10, MYH11, MYH2, MYH6, MYH9, MYL3, MYL4, MYLIP, MYLK, MYO10,
MYO1C, MYO1D, MYO5A, MYO6, MYO9B, MYOCD, MYOD1, MYOF, MYOM2, MYT1L, MZF1, NAA10, NAA16, NAA25, NABP1, NAF1, NAIP, NAMPT, NANOG, NANOS1, NANS, NAP1L1, NAT1, NAT10, NAT2,
NAV1, NBN, NBPF1, NBPF10, NBR1, NCAM1, NCAM2, NCAPG2, NCBP2, NCKAP1, NCKIPSD, NCOA1, NCOA2, NCOA3, NCOA4, NCOA5, NCOA6, NCOA7, NCOR1, NCOR2, NCR2, NCR3LG1, NCS1, NCSTN, NDC80,
NDN, NDP, NDRG1, NDRG2, NDRG3, NDST1, NDUFA13, NDUFAF4, NDUFB3, NDUFB9, NDUFS3, NDUFS4, NDUFS7, NECAB3, NECTIN1, NECTIN2, NECTIN3, NECTIN4, NEDD4, NEDD4L, NEDD8, NEDD9, NEFH, NEFL, NEFM,
NEIL2, NEK10, NEK2, NEK3, NEK5, NEK6, NEK8, NELFA, NELFB, NELL1, NEMP1, NEO1, NES, NET1, NEU1, NEURL1, NEUROD1, NEUROG3, NF1, NF2, NFAT5, NFATC1, NFATC2, NFATC3, NFATC4,
NFE2L1, NFE2L2, NFE2L3, NFIB, NFIC, NFIL3, NFIX, NFKB1, NFKB2, NFKBIA, NFYA, NGB, NGDN, NGF, NGFR, NHERF1, NHERF2, NHS, NHSL3, NIBAN2, NID1, NID2, NIN, NINL, NIPBL,
NISCH, NKAP, NKD1, NKD2, NKX2-1, NKX3-1, NLGN4X, NLK, NLRC4, NLRP1, NLRP2, NLRP3, NLRP6, NLRX1, NMBR, NME1, NME1-NME2, NME2, NME3, NMI, NMRAL1, NMT1, NMU, NMUR2, NNAT,
NNMT, NNT, NOB1, NOC2L, NOCT, NOD1, NOD2, NODAL, NOG, NOL3, NOL9, NOLC1, NONO, NOP14, NOP16, NOP2, NOP53, NOP9, NOS1, NOS1AP, NOS2, NOS3, NOTCH1, NOTCH2, NOTCH3,
NOTCH4, NOVA1, NOVA2, NOX3, NOX4, NOX5, NPAS2, NPAS4, NPEPL1, NPEPPS, NPM1, NPNT, NPPA, NPPB, NPR1, NPRL2, NPS, NPTN, NPY, NPY2R, NPY4R, NPY4R2, NPY5R, NQO1, NQO2,
NR0B1, NR0B2, NR1D1, NR1D2, NR1H2, NR1H4, NR1I2, NR1I3, NR2C2, NR2E1, NR2E3, NR2F1, NR2F2, NR2F6, NR3C1, NR4A1, NR4A2, NR4A3, NR5A2, NRARP, NRAS, NRBF2, NRCAM, NRDC, NREP,
NRF1, NRG1, NRG3, NRIP1, NRL, NRM, NRP1, NRP2, NRSN1, NRXN3, NSD1, NSD2, NSD3, NSMCE2, NSUN2, NSUN5, NSUN6, NT5C2, NT5C3A, NT5E, NTF4, NTHL1, NTMT1, NTN1, NTN4,
NTRK1, NTRK2, NTRK3, NTS, NTSR1, NUAK1, NUCB2, NUCKS1, NUCLEOLIN, NUDT1, NUDT11, NUDT17, NUDT2, NUDT5, NUF2, NUMA1, NUMB, NUP214, NUP43, NUP62, NUP88, NUP98, NUPR1, NUS1, NUSAP1,
NXF1, NXT1, OAS3, OAZ1, OBP2A, OCA2, OCLN, ODAM, ODC1, OGA, OGDH, OGDHL, OGFOD1, OGG1, OGN, OGT, OIP5, OLA1, OLFM4, OLR1, OMA1, OPCML, OPN1LW, OPN5, OPRM1,
OPRPN, OPTN, OR10A4, OR12D3, OR2AG1, OR2T6, OR5V1, ORAI1, ORAI3, ORMDL3, OSCP1, OSGIN1, OSM, OSMR, OTP, OTUB1, OTUD1, OTUD3, OTUD4, OTUD7B, OTX1, OTX2, OVOL2, OXA1L, OXER1,
OXT, OXTR, P2RX5, P2RX7, P2RY12, P2RY2, P2RY6, P3H1, P3H2, P3H3, P4HA1, P4HA2, P4HB, PA2G4, PABPC1, PACC1, PADI1, PADI2, PADI4, PADI6, PAEP, PAF1, PAG1, PAGR1, PAH,
PAICS, PAK1, PAK2, PAK4, PAK5, PAK6, PALB2, PALD1, PALLD, PAM, PAMR1, PAN2, PAN3, PANX1, PAOX, PAPOLG, PAPPA, PAQR3, PAQR4, PARG, PARK7, PARN, PARP1, PARP2, PARP3,
PARP4, PARP6, PARP8, PARP9, PARVA, PARVB, PARVG, PAWR, PAX2, PAX5, PAX6, PAX8, PAX9, PAXIP1, PBK, PBLD, PBOV1, PBRM1, PBX1, PBXIP1, PC, PCARE, PCBP1, PCBP4, PCDH10,
PCDH17, PCDH7, PCDH8, PCDHGB6, PCDHGB7, PCGF2, PCLAF, PCNA, PCNT, PCP4, PCSK1, PCSK1N, PCSK6, PCSK7, PCSK9, PCYT1B, PDC, PDCD1, PDCD10, PDCD1LG2, PDCD2, PDCD4, PDCD5, PDCD6, PDCD6IP,
PDE2A, PDE4A, PDE4B, PDE4D, PDE5A, PDE7B, PDE8A, PDGFA, PDGFB, PDGFC, PDGFD, PDGFRA, PDGFRB, PDHB, PDHX, PDIA2, PDIA3, PDIA6, PDIK1L, PDK1, PDK4, PDLIM1, PDLIM2, PDLIM3, PDLIM4,
PDLIM5, PDLIM7, PDPK1, PDPN, PDS5A, PDS5B, PDX1, PDXP, PDZK1, PDZK1IP1, PEA15, PEAK1, PEBP1, PEBP4, PECAM1, PEDS1, PEDS1-UBE2V1, PEG10, PEG3, PELP1, PEMT, PENK, PER1, PER2, PER3,
PERP, PES1, PEX14, PF4, PFDN4, PFKFB3, PFKFB4, PFKM, PFKP, PFN1, PFN2, PGAM1, PGAP3, PGC, PGD, PGF, PGK1, PGLS, PGM3, PGP, PGPEP1, PGR, PGRMC1, PHB1, PHB2,
PHF2, PHF20, PHF20L1, PHF5A, PHF8, PHGDH, PHKG2, PHLDA1, PHLDA3, PHLDB1, PHLDB3, PHLPP2, PHPT1, PHRF1, PI3, PI4K2A, PIAS1, PIAS3, PIBF1, PIDD1, PIEZO1, PIEZO2, PIF1, PIGT, PIGU,
PIGX, PIH1D1, PIK3C2A, PIK3C2B, PIK3C3, PIK3CA, PIK3CB, PIK3CD, PIK3CG, PIK3IP1, PIK3R1, PIK3R2, PIK3R5, PIKFYVE, PIM1, PIM2, PIM3, PIMREG, PIN1, PINK1, PINX1, PIP, PIP4K2A, PIP4K2C, PIP5K1A,
PIP5K1C, PIPOX, PIR, PITPNB, PITPNM1, PITPNM3, PITX1, PITX2, PIWIL1, PIWIL2, PIWIL4, PJA2, PKD1, PKD2, PKD2L1, PKIB, PKLR, PKM, PKMYT1, PKN3, PLA2G10, PLA2G15, PLA2G1B, PLA2G2A, PLA2G2D,
PLA2G4A, PLA2G4C, PLA2G6, PLA2R1, PLAAT3, PLAAT4, PLAC1, PLAC8, PLAG1, PLAGL1, PLAGL2, PLAT, PLAU, PLAUR, PLB1, PLCB1, PLCB2, PLCB4, PLCD1, PLCD4, PLCG1, PLCG2, PLD1, PLD2, PLEK,
PLEKHB1, PLEKHD1, PLEKHG6, PLEKHM2, PLG, PLIN2, PLK1, PLK2, PLK3, PLK4, PLOD2, PLP2, PLPP1, PLPP4, PLPP5, PLPPR5, PLS3, PLXNA1, PLXNA2, PLXNA3, PLXNB1, PMAIP1, PMEL, PMEPA1, PML,
PMP22, PMS2, PNKD, PNMT, PNO1, PNP, PNPLA2, PNPO, POC1A, PODXL, POFUT1, POGLUT3, POLB, POLD1, POLD3, POLDIP2, POLE, POLG, POLI, POLK, POLL, POLQ, POLR1G, POLR2J, POM121L2,
POMC, POMP, PON1, PON2, POPDC1, POR, POSTN, POT1, POTED, POTEE, POTEF, POTEM, POU1F1, POU2F1, POU2F3, POU4F2, POU5F1, POU5F1B, PPA1, PPA2, PPARA, PPARD, PPARG, PPARGC1A, PPARGC1B,
PPAT, PPBP, PPCDC, PPFIA1, PPIA, PPIB, PPID, PPIF, PPIG, PPIL2, PPM1B, PPM1D, PPM1E, PPP1CA, PPP1R12B, PPP1R12C, PPP1R13B, PPP1R13L, PPP1R14C, PPP1R15B, PPP1R1A, PPP1R1B, PPP1R2, PPP1R26, PPP1R2C,
PPP1R3B, PPP1R3C, PPP1R7, PPP1R8, PPP1R9B, PPP2CA, PPP2R1A, PPP2R1B, PPP2R2A, PPP2R2B, PPP2R5C, PPP2R5E, PPP3CA, PPP3R1, PPP4C, PPP5C, PPT1, PRAC2, PRAME, PRAP1, PRB2, PRB4, PRC1, PRCP, PRDM1,
PRDM14, PRDM2, PRDM6, PRDX1, PRDX2, PRDX3, PRDX4, PRDX5, PRDX6, PREP, PREX1, PREX2, PRG2, PRG4, PRICKLE4, PRIM1, PRIM2, PRIMA1, PRKAA1, PRKAA2, PRKAB1, PRKACA, PRKACB, PRKACG, PRKAG2,
PRKAG3, PRKAR1A, PRKCA, PRKCB, PRKCD, PRKCE, PRKCH, PRKCSH, PRKCZ, PRKD1, PRKDC, PRKG1, PRKN, PRKRA, PRL, PRLH, PRLR, PRMT1, PRMT2, PRMT5, PRMT6, PRMT7, PRNP, PROC, PROCR,
PRODH, PROK2, PROM1, PROS1, PROSER2, PROX1, PRP4K, PRPF3, PRPF31, PRPF38B, PRPF4, PRPF8, PRPS1, PRR11, PRR5, PRR5L, PRRT1, PRRT2, PRRX1, PRRX2, PRSS23, PRSS3, PRSS50, PRSS55, PRSS8,
PRUNE1, PSAP, PSAT1, PSCA, PSD4, PSEN1, PSEN2, PSG2, PSIP1, PSMB4, PSMB5, PSMB7, PSMB8, PSMB9, PSMC3, PSMC3IP, PSMD1, PSMD10, PSMD14, PSMD2, PSMD3, PSMD4, PSMD7, PSMD8, PSMD9,
PSME3, PSMG1, PSORS1C2, PTBP1, PTBP2, PTBP3, PTCH1, PTEN, PTF1A, PTGDS, PTGER2, PTGER3, PTGER4, PTGES, PTGES3, PTGFR, PTGIS, PTGR1, PTGS1, PTGS2, PTH, PTH1R, PTHLH, PTK2, PTK2B,
PTK6, PTK7, PTMA, PTN, PTOV1, PTP4A1, PTP4A2, PTP4A3, PTPA, PTPN1, PTPN11, PTPN12, PTPN13, PTPN14, PTPN2, PTPN22, PTPN23, PTPN3, PTPN5, PTPN6, PTPN9, PTPRA, PTPRC, PTPRD, PTPRF,
PTPRG, PTPRJ, PTPRK, PTPRM, PTPRN2, PTPRO, PTPRU, PTRH2, PTTG1, PTTG1IP, PTX3, PUF60, PUM2, PUM3, PVR, PVRIG, PXDNL, PXN, PYCARD, PYCR1, PYGB, PYGM, PYGO2, PYHIN1, PYY,
QPCT, QRSL1, QSOX1, QTRT1, RAB11A, RAB11FIP1, RAB11FIP3, RAB1A, RAB1B, RAB21, RAB22A, RAB23, RAB25, RAB27A, RAB27B, RAB2A, RAB31, RAB34, RAB3A, RAB3D, RAB3GAP1, RAB40B, RAB5A, RAB5B, RAB6B,
RAB6C, RAB8A, RAB9A, RABEPK, RABGEF1, RABL6, RAC1, RAC2, RAC3, RACGAP1, RACK1, RAD1, RAD17, RAD21, RAD23B, RAD50, RAD51, RAD51B, RAD51C, RAD51D, RAD52, RAD54B, RAD54L, RAD9A, RAE1,
RAF1, RAG2, RAI1, RAI14, RAI2, RALBP1, RALGAPB, RALY, RALYL, RAN, RANBP9, RAP1A, RAP1B, RAP1GDS1, RAP2A, RAP2B, RAPGEF3, RAPGEF5, RAPGEF6, RAPH1, RAPSN, RARA, RARB, RARG, RARRES1,
RARRES2, RARS1, RASA1, RASA2, RASAL1, RASAL2, RASD1, RASGRF1, RASGRP1, RASGRP2, RASGRP3, RASSF1, RASSF10, RASSF2, RASSF3, RASSF6, RASSF7, RASSF9, RB1, RB1CC1, RBBP6, RBBP7, RBBP8, RBCK1, RBFOX2,
RBL1, RBL2, RBM10, RBM14, RBM14-RBM4, RBM3, RBM38, RBM39, RBM4, RBM45, RBM5, RBMS2, RBMS3, RBMY1A1, RBMY1D, RBP1, RBP2, RBPJ, RBX1, RCAN3, RCC1, RCC2, RCCD1, RCHY1, RCOR1,
RDM1, RDX, RECK, RECQL, RECQL4, RECQL5, REG1A, RELA, RELB, RELN, REM1, REN, RENBP, REPIN1, REPS2, RERG, RERGL, REST, RET, RETN, REV1, REV3L, REXO4, RFC1, RFC2,
RFC3, RFTN1, RFX1, RGCC, RGMA, RGMB, RGN, RGS11, RGS17, RGS2, RGS20, RGS4, RGS6, RGS8, RGSL1, RHAG, RHBDD1, RHBDD2, RHBDF1, RHBDF2, RHEB, RHNO1, RHOA, RHOB, RHOBTB1,
RHOBTB2, RHOC, RHOD, RHOJ, RHOQ, RHOXF1, RHPN1, RIBC2, RIC8A, RICTOR, RIGI, RILPL2, RIN2, RINT1, RIOK1, RIOX1, RIOX2, RIPK1, RIPK2, RIPK3, RMC1, RMDN1, RMDN2, RMDN3, RMND1,
RNASE3, RNASEH1, RNASEH2C, RNASEL, RND1, RND3, RNF11, RNF115, RNF126, RNF144A, RNF146, RNF168, RNF169, RNF17, RNF182, RNF19A, RNF2, RNF20, RNF31, RNF41, RNF43, RNF5, RNF6, RNF8, RNH1,
RNMT, RO60, ROBO1, ROBO3, ROCK1, ROCK2, ROM1, ROPN1L, ROR1, ROR2, RORA, RORB, RORC, ROS1, RPA1, RPA2, RPAIN, RPAP1, RPE65, RPL10, RPL13, RPL17, RPL17-C18orf32, RPL23, RPL23A,
RPL3, RPL31, RPL36A, RPL39, RPL5, RPL7A, RPL8, RPLP2, RPN2, RPP14, RPRD1A, RPRD1B, RPS14, RPS15A, RPS16, RPS19, RPS27, RPS27A, RPS27L, RPS4X, RPS6, RPS6KA1, RPS6KA2, RPS6KA3, RPS6KA4,
RPS6KA5, RPS6KA6, RPS6KB1, RPS6KB2, RPS7, RPS8, RPS9, RPSA, RPTOR, RRAD, RRAS, RRAS2, RRM1, RRM2, RRM2B, RRN3, RRP1B, RRS1, RSF1, RSPO1, RSPO2, RSPO3, RSPO4, RSU1, RTCA,
RTCB, RTEL1, RTKN, RTKN2, RTL1, RTL10, RTN1, RTN4, RTP4, RTRAF, RUNDC3B, RUNX1, RUNX1T1, RUNX2, RUNX3, RUSC1, RUVBL1, RUVBL2, RXRA, RXRB, RXRG, RYBP, RYR3, S100A1, S100A10,
S100A11, S100A12, S100A14, S100A16, S100A2, S100A4, S100A6, S100A7, S100A8, S100A9, S100B, S1PR1, S1PR2, S1PR3, S1PR4, SACK1A, SACK1B, SACK1D, SAFB, SAFB2, SAGE1, SALL1, SALL2, SALL4, SARDH,
SARNP, SARS1, SARS2, SART1, SART3, SASH1, SAT1, SAT2, SATB1, SATB2, SCAF1, SCAF11, SCAI, SCAMP1, SCAMP2, SCAND3, SCAP, SCARA3, SCARA5, SCD, SCD5, SCFD2, SCGB1A1, SCGB1D2, SCGB2A1,
SCGB2A2, SCGB3A1, SCIN, SCN1B, SCN2A, SCN3A, SCN4B, SCN5A, SCNN1A, SCO2, SCP2, SCPEP1, SCRIB, SCUBE2, SDC1, SDC2, SDC3, SDC4, SDCBP, SDF2, SDF4, SDHA, SDHAF2, SDHB, SDHC,
SDHD, SEA, SEC14L1, SEC14L2, SEC16B, SEC23B, SEC62, SEL1L, SELE, SELENBP1, SELENOF, SELENON, SELENOP, SELENOS, SELENOW, SELP, SELPLG, SEM1, SEMA3A, SEMA3B, SEMA3C, SEMA3F, SEMA4A, SEMA4C, SEMA4D,
SEMA4F, SEMA6A, SEMA6B, SEMA7A, SENP1, SENP2, SENP7, SEPHS2, SEPTIN2, SEPTIN4, SEPTIN6, SEPTIN7, SEPTIN9, SERPINA1, SERPINA3, SERPINA5, SERPINB1, SERPINB2, SERPINB5, SERPINB6, SERPINB9, SERPINE1, SERPINE2, SERPINF1, SERPINH1,
SERTAD1, SESN2, SET, SETBP1, SETD1A, SETD2, SETD4, SETD6, SETD7, SETD9, SETDB1, SF3B1, SF3B3, SF3B6, SFN, SFR1, SFRP1, SFRP2, SFRP4, SFRP5, SFTPC, SFXN1, SGCE, SGCG, SGK1,
SGK3, SGMS2, SGPL1, SGSM3, SGTA, SH2B3, SH2D1A, SH2D3C, SH3BP4, SH3GL2, SH3GLB1, SH3KBP1, SHARPIN, SHBG, SHC1, SHC2, SHC3, SHCBP1, SHH, SHMT1, SHMT2, SHOC1, SHOX2, SIAH1, SIAH2,
SIGIRR, SIGLEC1, SIGLEC7, SIGMAR1, SIK1, SIK2, SIK3, SIL1, SIM1, SIM2, SIN3A, SIN3B, SIPA1, SIRPA, SIRT1, SIRT2, SIRT3, SIRT4, SIRT5, SIRT6, SIRT7, SIX1, SIX2, SIX3, SIX6,
SKA2, SKA3, SKI, SKP2, SLAMF1, SLC10A6, SLC11A1, SLC11A2, SLC12A3, SLC12A6, SLC12A7, SLC12A8, SLC12A9, SLC13A2, SLC13A5, SLC14A2, SLC16A1, SLC16A2, SLC16A3, SLC16A4, SLC16A6, SLC16A7, SLC17A3, SLC18A1, SLC19A1,
SLC19A2, SLC19A3, SLC1A2, SLC1A5, SLC20A1, SLC22A1, SLC22A16, SLC22A3, SLC22A4, SLC22A5, SLC23A2, SLC24A3, SLC25A1, SLC25A16, SLC25A19, SLC25A20, SLC25A21, SLC25A24, SLC25A27, SLC25A3, SLC25A37, SLC25A4, SLC25A41, SLC25A43, SLC25A5,
SLC25A52, SLC25A6, SLC26A3, SLC26A4, SLC27A1, SLC27A2, SLC27A4, SLC27A6, SLC28A1, SLC2A1, SLC2A10, SLC2A12, SLC2A2, SLC2A3, SLC2A4, SLC2A4RG, SLC2A5, SLC30A1, SLC33A1, SLC34A2, SLC35A2, SLC35A4, SLC35B2, SLC35G1, SLC36A1,
SLC37A1, SLC37A2, SLC38A1, SLC38A2, SLC38A3, SLC38A6, SLC39A10, SLC39A2, SLC39A6, SLC39A7, SLC39A8, SLC39A9, SLC3A1, SLC3A2, SLC40A1, SLC45A2, SLC48A1, SLC4A1, SLC4A11, SLC4A7, SLC50A1, SLC52A1, SLC52A2, SLC5A1, SLC5A2,
SLC5A5, SLC5A6, SLC5A8, SLC67A1, SLC6A14, SLC6A2, SLC6A3, SLC6A4, SLC6A5, SLC6A6, SLC6A8, SLC7A1, SLC7A10, SLC7A11, SLC7A2, SLC7A5, SLC8A1, SLC9A1, SLC9A7, SLCO1A2, SLCO1B1, SLCO1B3, SLCO2A1, SLCO2B1, SLCO3A1,
SLCO4A1, SLCO5A1, SLCO6A1, SLFN11, SLFN5, SLIT2, SLIT3, SLK, SLN, SLPI, SLURP1, SLX4, SMAD1, SMAD2, SMAD3, SMAD4, SMAD5, SMAD6, SMAD7, SMARCA1, SMARCA4, SMARCA5, SMARCAD1, SMARCC1, SMARCD1,
SMARCE1, SMC2, SMC4, SMC6, SMG1, SMIM10L2A, SMIM10L2B, SMIM22, SMN1, SMN2, SMO, SMPD2, SMPD3, SMPX, SMR3B, SMS, SMUG1, SMURF1, SMURF2, SMYD1, SMYD2, SMYD3, SMYD4, SMYD5, SNAI1,
SNAI2, SNCA, SNCB, SNCG, SND1, SNRPN, SNTA1, SNW1, SNX27, SNX32, SNX9, SOAT1, SOCS1, SOCS2, SOCS3, SOCS5, SOCS7, SOD1, SOD2, SOD3, SOHLH2, SORBS1, SORT1, SOS1, SOST,
SOSTDC1, SOX10, SOX11, SOX12, SOX17, SOX18, SOX2, SOX3, SOX4, SOX5, SOX7, SOX8, SOX9, SP1, SPA17, SPACA9, SPAG17, SPAG5, SPAG6, SPAG8, SPAG9, SPAM1, SPANXB1, SPARC, SPARCL1,
SPATA18, SPATA2, SPC24, SPC25, SPDEF, SPDYA, SPECC1, SPG21, SPG7, SPHK1, SPHK2, SPHKAP, SPIB, SPIN1, SPINK1, SPINT1, SPINT2, SPN, SPOCK1, SPOP, SPP1, SPPL3, SPRED1, SPRR2A, SPRY1,
SPRY2, SPRY4, SPSB1, SPSB2, SPZ1, SQLE, SQSTM1, SRA1, SRARP, SRC, SRCIN1, SRD5A1, SRD5A2, SREBF1, SREBF2, SRF, SRGAP2, SRGAP3, SRGN, SRI, SRL, SRPK1, SRPRB, SRR, SRRM2,
SRRM3, SRSF1, SRSF2, SRSF3, SRSF5, SRSF6, SRXN1, SRY, SSBP4, SSH1, SSR1, SSRP1, SST, SSTR1, SSTR2, SSTR4, SSTR5, SSX2, SSX2B, ST13, ST14, ST18, ST3GAL1, ST3GAL3, ST6GAL1,
ST6GALNAC1, ST6GALNAC2, ST6GALNAC5, ST7, ST7L, ST8SIA1, ST8SIA2, ST8SIA4, STAB1, STAC2, STAG1, STAG2, STAP2, STAR, STARD10, STARD13, STARD3, STARD8, STAT1, STAT2, STAT3, STAT5A, STAT5B, STAT6, STC1,
STC2, STEAP1, STEAP2, STIM1, STIM2, STING1, STIP1, STK11, STK24, STK25, STK3, STK4, STMN1, STN1, STOML1, STPG4, STRAP, STS, STUB1, STX18, STX1A, STX3, STXBP4, STYK1, STYX,
SUB1, SULF1, SULF2, SULT1A1, SULT1A2, SULT1C2, SULT1E1, SULT2A1, SULT4A1, SUMF1, SUMO1, SUN1, SUN2, SUPT20H, SUSD2, SUSD3, SUSD4, SUV39H1, SUV39H2, SUZ12, SV2C, SVEP1, SYBU, SYCE1L, SYCP1,
SYCP2, SYF2, SYK, SYN1, SYNE1, SYNJ2, SYNJ2BP, SYNM, SYNPO, SYNPO2, SYP, SYT1, SYVN1, TAAR1, TAAR5, TAB2, TAC1, TACC1, TACC2, TACR1, TACR2, TACSTD2, TADA3, TAF7, TAF7L,
TAFA4, TAFAZZIN, TAGLN, TAGLN2, TAL1, TALDO1, TANC2, TANK, TAOK3, TAP1, TAP2, TARBP2, TARDBP, TARP, TAS2R13, TAS2R38, TASOR2, TAT, TATDN1, TBATA, TBC1D10A, TBC1D16, TBC1D24, TBC1D3, TBC1D9,
TBCC, TBK1, TBL1X, TBL1XR1, TBL1Y, TBPL1, TBX1, TBX2, TBX3, TBX5, TBXA2R, TBXAS1, TC2N, TCAP, TCEA1, TCEA2, TCEA3, TCF12, TCF20, TCF21, TCF3, TCF4, TCF7, TCF7L2, TCHP,
TCIM, TCL1A, TCL1B, TCN1, TCP1, TDG, TDO2, TDP1, TDRD10, TDRD3, TDRD9, TEAD1, TEAD4, TEFM, TEK, TEKT4, TENM1, TENM2, TENM3, TENM4, TENT4A, TENT5A, TEP1, TERF1, TERF2,
TERF2IP, TERT, TES, TESC, TET1, TET2, TET3, TEX101, TEX14, TEX15, TEX46, TF, TFAM, TFAP2A, TFAP2B, TFAP2C, TFCP2, TFDP1, TFDP3, TFE3, TFEB, TFF1, TFF2, TFF3, TFG,
TFPI, TFPI2, TFRC, TGFA, TGFB1, TGFB2, TGFB3, TGFBI, TGFBR1, TGFBR2, TGFBR3, TGM2, TGM7, THAP10, THBD, THBS1, THBS2, THBS4, THEM4, THEMIS2, THOC1, THOP1, THPO, THRA, THRB,
THRSP, THSD7A, THUMPD1, THY1, TIAL1, TIAM1, TICAM1, TICAM2, TIE1, TIGAR, TIMELESS, TIMM17A, TIMM44, TIMM50, TIMM8A, TIMP1, TIMP2, TIMP3, TIMP4, TINAGL1, TINCR, TIPARP, TIPE1, TIPE2, TIPE3,
TIPIN, TJP1, TK1, TKT, TKTL1, TLCD3B, TLE1, TLE3, TLE4, TLK1, TLK2, TLN1, TLR1, TLR10, TLR2, TLR3, TLR4, TLR5, TLR6, TLR7, TLR8, TLR9, TM4SF1, TM6SF1, TM7SF2,
TM9SF4, TMBIM6, TMC4, TMED10, TMED2, TMED3, TMED5, TMED7, TMED7-TICAM2, TMEFF2, TMEM126A, TMEM131L, TMEM132C, TMEM132D, TMEM132E, TMEM14C, TMEM158, TMEM17, TMEM170B, TMEM219, TMEM25, TMEM26, TMEM43, TMEM45A, TMEM54,
TMEM70, TMEM88, TMEM8B, TMEM97, TMOD1, TMOD4, TMPO, TMPRSS11D, TMPRSS13, TMPRSS3, TMPRSS4, TMPRSS6, TMPRSS7, TMSB10, TMT1B, TMTC1, TMTC3, TMX1, TMX2, TNC, TNF, TNFAIP1, TNFAIP2, TNFAIP3, TNFAIP6,
TNFRSF10A, TNFRSF10B, TNFRSF10C, TNFRSF10D, TNFRSF11A, TNFRSF11B, TNFRSF12A, TNFRSF13B, TNFRSF13C, TNFRSF14, TNFRSF17, TNFRSF1A, TNFRSF1B, TNFRSF25, TNFRSF6B, TNFRSF8, TNFRSF9, TNFSF10, TNFSF11, TNFSF12, TNFSF12-TNFSF13, TNFSF13, TNFSF13B, TNFSF14, TNFSF15,
TNFSF18, TNFSF4, TNFSF9, TNIK, TNIP1, TNIP3, TNK2, TNKS, TNKS2, TNN, TNNC1, TNNT1, TNNT3, TNP1, TNRC6A, TNRC6B, TNS1, TNS3, TNXB, TOB1, TOMM34, TOP1, TOP1MT, TOP2A, TOP2B,
TOP3A, TOPBP1, TOX, TOX3, TOX4, TP53, TP53AIP1, TP53BP1, TP53BP2, TP53I11, TP53I3, TP53INP1, TP53INP2, TP63, TP73, TPD52, TPD52L1, TPD52L2, TPH1, TPI1, TPK1, TPM1, TPM2, TPM3, TPO,
TPPP2, TPSG1, TPT1, TPTEP2-CSNK1E, TPX2, TRA, TRA2A, TRA2B, TRADD, TRAF1, TRAF2, TRAF3, TRAF4, TRAF6, TRAF7, TRAK2, TRAM1, TRAP, TRAP1, TRAPPC9, TRARG1, TRAT1, TRDMT1, TREM1, TRERF1,
TREX1, TRH, TRIAP1, TRIB1, TRIB3, TRIM11, TRIM13, TRIM14, TRIM16, TRIM21, TRIM22, TRIM23, TRIM24, TRIM25, TRIM27, TRIM28, TRIM29, TRIM3, TRIM31, TRIM32, TRIM33, TRIM37, TRIM44, TRIM46, TRIM56,
TRIM59, TRIM62, TRIM63, TRIP10, TRIP13, TRIP4, TRIT1, TRMT11, TRO, TROAP, TRPC1, TRPC3, TRPC5, TRPC6, TRPM2, TRPM5, TRPM7, TRPM8, TRPS1, TRPV1, TRPV4, TRPV6, TSACC, TSC1, TSC2,
TSG101, TSGA10, TSHR, TSHZ1, TSHZ2, TSHZ3, TSLP, TSPAN1, TSPAN12, TSPAN13, TSPAN16, TSPAN31, TSPAN33, TSPAN8, TSPO, TSPY1, TSPY10, TSPY3, TSPYL5, TSPYL6, TTBK1, TTC28, TTC36, TTC39A, TTC4,
TTF1, TTK, TTN, TTR, TTYH1, TUB, TUBA1B, TUBA1C, TUBA4B, TUBB3, TUBB4B, TUBG1, TUFT1, TUG1, TUSC2, TUSC3, TUT1, TUT4, TWF1, TWIST1, TWIST2, TWSG1, TXN, TXN2, TXNIP,
TXNRD1, TXNRD2, TYK2, TYMP, TYMS, TYR, TYRO3, TYRP1, TYW2, UBA6, UBAP2L, UBASH3B, UBC, UBD, UBE2B, UBE2C, UBE2D2, UBE2D3, UBE2E2, UBE2E3, UBE2I, UBE2K, UBE2L6, UBE2N, UBE2Q1,
UBE2Q2, UBE2S, UBE2T, UBE2V1, UBE2V2, UBE3A, UBE3C, UBL5, UBLCP1, UBQLN1, UBR5, UCHL1, UCHL3, UCK2, UCMA, UCN, UCN3, UCP2, UFC1, UFM1, UGCG, UGDH, UGT1A1, UGT1A10, UGT1A3,
UGT1A4, UGT1A6, UGT1A8, UGT2B15, UGT2B17, UGT2B4, UGT2B7, UGT8, UHMK1, UHRF1, UHRF2, UIMC1, ULK1, UMOD, UMPS, UNC13D, UNC45A, UNC5A, UNC5C, UPK1B, UPK2, UPP1, UPRT, UQCRFS1, USE1,
USF1, USF2, USH2A, USHBP1, USO1, USP1, USP11, USP13, USP14, USP17L2, USP17L24, USP17L25, USP17L26, USP17L27, USP17L28, USP17L29, USP17L30, USP18, USP2, USP22, USP28, USP3, USP32, USP33, USP37,
USP38, USP39, USP4, USP43, USP44, USP51, USP6, USP6NL, USP7, USP8, USP9X, USPL1, UTRN, UTS2, UTS2R, UVRAG, VAC14, VAMP1, VAMP7, VAMP8, VANGL1, VANGL2, VARS2, VASH1, VASH2,
VASN, VASP, VAT1, VAV1, VAV2, VAV3, VCAM1, VCAN, VCL, VCP, VDAC1, VDR, VEGFA, VEGFB, VEGFC, VEGFD, VGF, VGLL1, VGLL3, VGLL4, VHL, VIM, VIP, VIPR1, VIPR2,
VIRMA, VLDLR, VMA12, VMP1, VOPP1, VPS11, VPS37A, VPS39, VPS4B, VPS51, VPS52, VRK1, VRK2, VSIG1, VSX1, VTA1, VTCN1, VTN, VWA5A, VWF, WARS1, WAS, WASF1, WASF2, WASF3,
WASL, WBP2, WBP2NL, WDHD1, WDR1, WDR20, WDR26, WDR3, WDR43, WDR48, WDR5, WDR62, WDR77, WEE1, WIF1, WIPF1, WLS, WNK1, WNK2, WNT1, WNT10B, WNT11, WNT2, WNT3, WNT3A,
WNT4, WNT5A, WNT5B, WNT6, WNT7A, WNT7B, WNT9A, WRAP53, WRN, WSB1, WT1, WTAP, WWC1, WWOX, WWP1, WWTR1, XBP1, XCL1, XCR1, XDH, XIAP, XK, XPA, XPC, XPNPEP3,
XPO1, XPOT, XPR1, XRCC1, XRCC2, XRCC3, XRCC4, XRCC5, XRCC6, YAP1, YARS1, YBX1, YBX3, YJEFN3, YPEL2, YTHDF3, YWHAE, YWHAZ, YY1, ZACN, ZAP70, ZBED6, ZBP1, ZBTB10, ZBTB24,
ZBTB32, ZBTB35, ZBTB38, ZBTB4, ZBTB7A, ZC3H11A, ZC3H12A, ZC3H7B, ZC3HAV1, ZDHHC2, ZDHHC3, ZDHHC5, ZDHHC7, ZEB1, ZEB2, ZFHX3, ZFP36, ZFP36L1, ZFP36L2, ZFP57, ZFP69B, ZFP82, ZFPM2, ZFX, ZFYVE26,
ZFYVE9, ZGLP1, ZHX1, ZHX2, ZHX3, ZIC1, ZKSCAN3, ZMIZ1, ZMPSTE24, ZMYM2, ZMYND10, ZMYND11, ZMYND8, ZNF121, ZNF143, ZNF184, ZNF197, ZNF217, ZNF224, ZNF23, ZNF236, ZNF24, ZNF276, ZNF300, ZNF304,
ZNF32, ZNF326, ZNF331, ZNF35, ZNF350, ZNF365, ZNF366, ZNF37A, ZNF395, ZNF398, ZNF404, ZNF410, ZNF415, ZNF423, ZNF432, ZNF436, ZNF44, ZNF45, ZNF469, ZNF496, ZNF501, ZNF503, ZNF516, ZNF569, ZNF592,
ZNF613, ZNF629, ZNF652, ZNF654, ZNF668, ZNF703, ZNF763, ZNHIT1, ZNRD2, ZNRF3, ZPR1, ZRANB1, ZSWIM5, ZUP1, ZWINT, ZYX
